Insulin-like growth factor binding protein, N-terminal, Cys-rich conserved site
Homo sapiens, Harmonizome dataset InterPro Predicted Protein Domain Annotations

Link: https://www.ebi.ac.uk/interpro/entry/IPR017891
Set type: protein domain
Association: protein-protein domain associations by sequence similarity to domain signatures
Measurement: association by computational motif search

Genes (11):
CCN1, CCN2, CCN3, CCN4, CCN5, CCN6, IGFBP1, IGFBP2, IGFBP3, IGFBP4, IGFBP5
